Organism: Homo sapiens
Source: GenCC gene-disease validity submissions

Genes (1):
- PNPLA6 (patatin like domain 6, lysophospholipase): supportive (autosomal recessive, Orphanet) PMID:25480986

Disease: Laurence-Moon syndrome
Identifier: MONDO:0009514
